# L-allo-threonine aldolase activity

Organism: Bos taurus
Source: Gene Ontology annotations
Aspect: molecular function
Evidence codes: IBA biological aspect of ancestor; IEA electronic annotation; ISS sequence or structural similarity

Catalysis of the reaction: L-allo-threonine = glycine + acetaldehyde.

Genes annotated directly (2):
- SHMT1 (serine hydroxymethyltransferase 1): enables, IEA; ISS
- THA1 (threonine aldolase 1): enables, IBA; IEA

Identifier: GO:0008732
Synonyms: L-allo-threonine acetaldehyde-lyase activity
Parent terms: is a threonine aldolase activity
